Relations of Homo sapiens CHD5 in MSigDB transcription factor motif sets, through Pathway Commons

CHD5 has its expression controlled by CEBPG; E4F1; EBF2; GCM1; RFX1; TCF3; TP53.